Organism: Saccharomyces cerevisiae S288C
Source: Saccharomyces Genome Database phenotype annotations

Genes whose perturbation gives this phenotype (1):
- PRO3 (pyrroline-5-carboxylate reductase): unspecified, classical genetics PMID:2824433

Phenotype: auxotrophy (proline)
Parent terms: is a auxotrophy
